GO term: regulation of axon regeneration
Species: Bos taurus
Database: Gene Ontology annotations
Description: Any process that modulates the frequency, rate or extent of axon regeneration.
Identifier: GO:0048679
Parent terms: is a regulation of response to external stimulus; is a regulation of neuron projection regeneration; is a regulation of response to wounding
Regulates: regulates axon regeneration
Child terms with annotated genes: positive regulation of axon regeneration (5); negative regulation of axon regeneration (5)
Aspect: biological process
Evidence codes: IEA electronic annotation

Genes annotated directly (1):
- STK24 (serine/threonine kinase 24): involved in, IEA

Further genes annotated to more specific terms (10):
SCARF1, RTN4RL1, GRN, PTPRS, FIGNL2, FKBP1B, CNTF, EPHA4, PTN, INPP5F
